Disease: histidinemia
Species: Danio rerio
Database: Alliance of Genome Resources disease annotations
Description: A histidine metabolism disease characterized by a deficiency of the enzyme histidase.
Identifier: DOID:0060168
Synonyms: deficiency in histidase; HAL deficiency; HIS DEFICIENCY; Histidase deficiency; histidine ammonia-lyase deficiency; histidinuria
Parent terms: is a histidine metabolism disease
Evidence codes: IEA electronic annotation

Associated genes (1):
- hal (histidine ammonia-lyase): implicated via orthology, IEA based on HAL (Hsa)
